# RNF2

Organism: Homo sapiens
Source: miEAA, NPInter mature

microRNAs (111):
hsa-miR-888-3p, hsa-miR-330-3p, hsa-miR-1911-3p, hsa-miR-770-5p, hsa-miR-891b, hsa-miR-3163, hsa-miR-3189-3p, hsa-miR-577, hsa-miR-371a-3p, hsa-miR-302c-3p, hsa-miR-101-3p, hsa-miR-139-3p, hsa-miR-543, hsa-miR-548f-3p, hsa-miR-1269a, hsa-miR-1285-3p, hsa-miR-141-3p, hsa-miR-193a-3p, hsa-miR-323a-3p, hsa-miR-559, hsa-miR-924, hsa-miR-1910-5p, hsa-miR-520d-3p, hsa-miR-1202, hsa-miR-3143,
hsa-miR-548e-3p, hsa-miR-542-3p, hsa-miR-3065-3p, hsa-miR-3179, hsa-miR-655-3p, hsa-miR-664a-3p, hsa-miR-548h-5p, hsa-miR-654-3p, hsa-miR-548w, hsa-miR-939-5p, hsa-miR-541-3p, hsa-miR-1323, hsa-miR-4265, hsa-miR-221-3p, hsa-miR-761, hsa-miR-194-3p, hsa-miR-369-3p, hsa-miR-3118, hsa-miR-3148, hsa-miR-4253, hsa-miR-548n, hsa-miR-4304, hsa-miR-300, hsa-miR-24-2-5p, hsa-miR-3156-5p,
hsa-miR-320e, hsa-miR-548a-3p, hsa-miR-7-2-3p, hsa-miR-518c-3p, hsa-miR-335-3p, hsa-miR-4328, hsa-miR-26b-3p, hsa-miR-4252, hsa-miR-3144-3p, hsa-miR-4291, hsa-miR-149-3p, hsa-miR-556-3p, hsa-miR-302b-3p, hsa-miR-4296, hsa-miR-381-3p, hsa-miR-2110, hsa-miR-573, hsa-miR-548j-5p, hsa-miR-302d-3p, hsa-miR-374a-3p, hsa-miR-548a-5p, hsa-miR-548b-3p, hsa-miR-3149, hsa-miR-548d-3p, hsa-miR-570-3p,
hsa-miR-302a-3p, hsa-miR-922, hsa-miR-219a-1-3p, hsa-miR-296-3p, hsa-miR-374b-3p, hsa-miR-587, hsa-miR-625-3p, hsa-miR-1226-3p, hsa-miR-582-3p, hsa-miR-548c-3p, hsa-miR-1284, hsa-miR-875-3p, hsa-miR-219a-2-3p, hsa-miR-154-3p, hsa-miR-520f-3p, hsa-miR-218-1-3p, hsa-miR-624-3p, hsa-miR-4276, hsa-miR-4284, hsa-miR-548o-3p, hsa-miR-586, hsa-miR-15b-3p, hsa-miR-499a-3p, hsa-miR-631, hsa-miR-135a-5p,
hsa-miR-205-3p, hsa-miR-1206, hsa-miR-548i, hsa-miR-4322, hsa-miR-3136-5p, hsa-miR-134-5p, hsa-miR-636, hsa-miR-1915-3p, hsa-miR-545-3p, hsa-miR-4305, hsa-miR-524-3p
